Organism: Homo sapiens
Source: Harmonizome dataset TISSUES Text-mining Tissue Protein Expression Evidence Scores
Set type: tissue
Association: protein-tissue associations from automated text-mining of biomedical literature
Measurement: association by text-mining

Genes (115):
LYZ, LALBA, CSN1S1, ALB, CLEC3A, CLEC2B, CLEC10A, MB, VMO1, RNASE1, CST4, SLC75A1, RNASEH2A, FYTTD1, ASTL, CPXM1, TF, TRIM46, QSOX2, LGMN, ADAT3, IGHV3-30, CSNK2B, CD79A, SERPINB1,
LPO, CD4, QSOX1, IGHE, MS4A2, CST1, THUMPD1, CTSB, CTRB2, PRSS58, CRCP, CTRB1, SLIRP, ENGASE, LTF, ABCB6, ACE, DARS1, CST3, PRSS1, SERPINB11, FBXO3, PRSS3, LAP3, CYP4V2,
EDIL3, INS, MARCHF8, RPL9, NTPCR, CTSC, CTSL, WRNIP1, NONO, CTSS, CTSH, SCX, TENM2, COPE, PCCB, P4HB, KLK1, SH2B3, PDIA2, CST5, SYCP3, CTSG, TUB, ALPG, ALPL,
ALPP, REL, NHLH2, CTSF, CST2, DLL1, HLA-DMA, GPR176, MMP23B, B2M, PLA2G1B, PDCL, BRD7, PGLYRP2, TSKU, KMT2A, GCSH, RFK, METAP1, IGLV7-43, SERPINB6, CFL1, CDR2, SLC19A3, MAN2C1,
HDX, PPP1R1A, CSTB, MGAM, USE1, AGPS, PDCL2, TSPO, RBFOX1, CA1, CLPS, SERPINA4, CHAD, SERPINB5, ENPP2

Set: egg white
Eggs are composed of 56 to 61% egg white and 27 to 32% egg yolk. The egg white is approximately 87 to 89% water and 9 to 11% protein, whereas the egg yolk contains 50% water, 32 to 35% lipid, and 16% protein. The predominant protein in the egg white is ovalbumin, comprising 54% of the protein present. Other major proteins in the egg white are ovotransferrin (12%), ovomucoid (11%), ovomucin (3.5%), and lysozyme. (BRENDA Tissue and Enzyme Source Ontology, BTO_0000370)
